Relations of Homo sapiens B4GAT1 in curated interaction databases, through Pathway Commons

B4GAT1 interacts with ABCC2 (BioGRID) [PMID 33961781]; ADCY6 (IntAct/BioGRID) [PMID 28514442, 33961781]; ADGRE5 (BioGRID) [PMID 33961781]; ADGRL1 (IntAct/BioGRID) [PMID 28514442, 33961781]; AGRN (BioGRID) [PMID 29872149]; ALG10 (IntAct/BioGRID) [PMID 28514442, 33961781]; APOB (BioGRID) [PMID 33961781]; ATP13A3 (BioGRID) [PMID 33961781]; ATP8B2 (IntAct/BioGRID) [PMID 28514442, 33961781]; ATP9A (IntAct/BioGRID) [PMID 28514442, 33961781]; B4GALT3 (BioGRID) [PMID 33961781]; B4GALT7 (IntAct/BioGRID) [PMID 28514442, 33961781]; BSCL2 (IntAct/BioGRID) [PMID 28514442, 33961781]; CANX (BioGRID) [PMID 35271311]; CHST10 (IntAct/BioGRID) [PMID 28514442, 33961781]; CHST12 (BioGRID) [PMID 33961781]; CMTM6 (BioGRID) [PMID 33961781]; CNNM1 (IntAct/BioGRID) [PMID 28514442]; CNNM4 (BioGRID) [PMID 33961781]; CNR2 (IntAct/BioGRID) [PMID 31616248]; CTSS (BioGRID) [PMID 34709727]; CUX1 (BioGRID) [PMID 33961781]; CXCR4 (IntAct/BioGRID) [PMID 28514442, 33961781]; CYP2S1 (BioGRID) [PMID 33961781]; DERL2 (BioGRID) [PMID 33961781].
B4GAT1 interacts with DIPK1A (IntAct/BioGRID) [PMID 28514442, 33961781]; ECSIT (BioGRID) [PMID 33961781]; EIF2AK3 (IntAct/BioGRID) [PMID 28514442, 33961781]; EXT1 (IntAct/BioGRID) [PMID 28514442, 33961781]; F2RL1 (BioGRID) [PMID 33961781]; FAR2 (IntAct/BioGRID) [PMID 28514442, 33961781]; FBXO6 (BioGRID) [PMID 22268729]; FKRP (IntAct/BioGRID) [PMID 28514442, 33961781]; FKTN (IntAct/BioGRID) [PMID 28514442]; FOXA1 (BioGRID) [PMID 27926873]; GABRE (BioGRID) [PMID 33961781]; GGCX (BioGRID) [PMID 33961781]; GJA1 (IntAct/BioGRID) [PMID 28514442, 33961781]; GPR107 (BioGRID) [PMID 33961781]; GPRC5C (IntAct/BioGRID) [PMID 28514442, 33961781]; HACD2 (IntAct/BioGRID) [PMID 28514442, 33961781]; HAPLN3 (IntAct/BioGRID) [PMID 28514442, 33961781]; HNF4A (BIND) [PMID 14988562]; HNRNPD (IntAct/BioGRID) [PMID 30021884]; HSPA5 (BioGRID) [PMID 33961781]; HYAL2 (BioGRID) [PMID 33961781]; ITFG1 (BioGRID) [PMID 25437307, 33961781]; KCNN4 (BioGRID) [PMID 33961781]; KIDINS220 (IntAct/BioGRID) [PMID 28514442, 33961781]; LARGE1 (IntAct/DIP) [PMID 19587235].
B4GAT1 interacts with LARGE2 (IntAct/DIP/BioGRID) [PMID 19587235, 28514442]; LCOR (IntAct) [PMID 35914814]; LEMD2 (IntAct/BioGRID) [PMID 28514442, 33961781]; LMAN2L (BioGRID) [PMID 33961781]; LPAR2 (BioGRID) [PMID 33961781]; LRFN1 (BioGRID) [PMID 33961781]; LRRC59 (BioGRID) [PMID 34079125]; MACO1 (IntAct/BioGRID) [PMID 28514442, 33961781]; MAN1A2 (IntAct/BioGRID) [PMID 28514442, 33961781]; NDUFAF1 (IntAct/BioGRID) [PMID 28514442, 33961781]; NDUFB5 (BioGRID) [PMID 33961781]; OGT (BioGRID) [PMID 32994395]; PCBP3 (BioGRID) [PMID 33961781]; PIGS (BioGRID) [PMID 33961781]; PIGT (BioGRID) [PMID 33961781]; PISD (BioGRID) [PMID 33961781]; PLD4 (BioGRID) [PMID 35007762]; POM121 (BioGRID) [PMID 33961781]; POM121C (BioGRID) [PMID 33961781]; POMGNT1 (BioGRID) [PMID 33961781]; POMK (IntAct/BioGRID) [PMID 32707033]; POMT1 (IntAct/BioGRID) [PMID 28514442, 33961781]; PPM1L (IntAct/BioGRID) [PMID 28514442]; PPP1CC (BioGRID) [PMID 23080069]; PTPN2 (IntAct/BioGRID) [PMID 28514442, 33961781].
B4GAT1 interacts with PTPRA (BioGRID) [PMID 27432908]; RNF167 (IntAct/BioGRID) [PMID 28514442, 33961781]; ROR2 (BioGRID) [PMID 33961781]; RUNX1 (IntAct) [PMID 35914814]; S1PR1 (BioGRID) [PMID 33961781]; SCAP (IntAct/BioGRID) [PMID 28514442, 33961781]; SEC62 (IntAct/BioGRID) [PMID 28514442, 33961781]; SGCB (BioGRID) [PMID 33961781]; SLC38A10 (BioGRID) [PMID 33961781]; SLC47A1 (IntAct/BioGRID) [PMID 28514442]; SLC4A2 (BioGRID) [PMID 33961781]; SLC7A3 (IntAct/BioGRID) [PMID 28514442, 33961781]; SNX25 (IntAct/BioGRID) [PMID 28514442, 33961781]; ST7 (IntAct/BioGRID) [PMID 28514442, 33961781]; SUSD1 (IntAct/BioGRID) [PMID 28514442, 33961781]; SYNE3 (BioGRID) [PMID 34079125]; TGOLN2 (BioGRID) [PMID 35696571]; THEM6 (BioGRID) [PMID 33961781]; TM9SF4 (BioGRID) [PMID 33961781]; TMC6 (BioGRID) [PMID 33961781]; TMED10 (BioGRID) [PMID 35271311]; TMED2 (BioGRID) [PMID 35271311]; TMED4 (BioGRID) [PMID 33961781]; TMEM192 (IntAct/BioGRID) [PMID 28514442]; TMEM201 (BioGRID) [PMID 33961781].
B4GAT1 interacts with TMEM39A (IntAct/BioGRID) [PMID 28514442, 33961781]; TMEM39B (IntAct/BioGRID) [PMID 28514442, 33961781]; TMEM59 (BioGRID) [PMID 33961781]; TMEM87A (BioGRID) [PMID 33961781]; TMPRSS11B (BioGRID) [PMID 34709727]; TMPRSS2 (BioGRID) [PMID 34709727]; TMPRSS4 (BioGRID) [PMID 34709727]; TRIM67 (BioGRID) [PMID 36215168]; UGT8 (IntAct/BioGRID) [PMID 28514442]; UNC93B1 (BioGRID) [PMID 33961781]; XPR1 (IntAct/BioGRID) [PMID 28514442, 33961781].